# MP_TELANGIECTASIA

Organism: Mus musculus
Source: MSigDB 2026.2.Mm, Mammalian Phenotype Ontology

vascular lesion formed by dilation of a group of small blood vessels

Members (6):
- Crim1 (cysteine rich transmembrane BMP regulator 1)
- Awat2 (acyl-CoA wax alcohol acyltransferase 2)
- Tulp4 (TUB like protein 4)
- Eng (endoglin)
- Rpgr (retinitis pigmentosa GTPase regulator)
- Acvrl1 (activin A receptor, type II-like 1)

Exact source: MP:0004175
